SLC25A5 (Homo sapiens): relations recorded in curated interaction databases

SLC25A5 interacts with A2M (IntAct) [PMID 17174955]; AAR2 (BioGRID) [PMID 28515276]; AATF (BioGRID) [PMID 31363146]; ABI1 (IntAct/BioGRID) [PMID 31980649]; ACAD9 (DIP) [PMID 21525932]; ACE (IntAct) [PMID 24502978]; ACE2 (BioGRID) [PMID 34709727, 36057605, 36584595]; ACOT7 (IntAct) [PMID 24502978]; ACSBG1 (IntAct) [PMID 24502978]; ACTB (IntAct) [PMID 17174955]; ADRB2 (BioGRID) [PMID 23798571]; AGO1 (IntAct) [PMID 17932509]; AGO2 (IntAct) [PMID 17932509]; AGO4 (IntAct/BioGRID) [PMID 19167051]; AGR2 (BioGRID) [PMID 30575818]; AHSA1 (IntAct) [PMID 24502978]; AIFM1 (BioGRID) [PMID 27218139]; ALPP (IntAct) [PMID 17174955]; ANKRD55 (BioGRID) [PMID 31620119]; ANXA11 (BioGRID) [PMID 22939629]; AP2M1 (BioGRID) [PMID 24189400]; APEX1 (BioGRID) [PMID 28986522]; APOD (IntAct) [PMID 17174955]; APP (IntAct) [PMID 30664241]; AR (BioGRID) [PMID 32814769].
SLC25A5 interacts with ARAF (BioGRID) [PMID 29777862]; ARHGAP28 (IntAct) [PMID 30021884]; ARL8B (IntAct) [PMID 17174955]; ARMC5 (BioGRID) [PMID 35687106]; ARPC1B (BioGRID) [PMID 36380368]; ASAH1 (IntAct) [PMID 17174955]; ASB10 (BioGRID) [PMID 24337577]; ASB14 (BioGRID) [PMID 24337577]; ASB18 (BioGRID) [PMID 24337577]; ASB3 (BioGRID) [PMID 24337577]; ASB6 (BioGRID) [PMID 24337577]; ASXL1 (BioGRID) [PMID 36180891]; ASXL2 (BioGRID) [PMID 36180891]; ASXL3 (BioGRID) [PMID 36180891]; ATAD2 (IntAct) [PMID 24502978]; ATAD3A (IntAct/DIP) [PMID 21525932, 22453275]; ATF1 (BioGRID) [PMID 25192599]; ATP1A1 (BioGRID) [PMID 35681168]; ATP5F1A (IntAct/DIP) [PMID 17174955, 21525932, 24983503]; ATP5F1B (IntAct) [PMID 17174955, 24983503]; ATP5MK (BioGRID) [PMID 31536960]; ATP6V0D1 (IntAct/BioGRID) [PMID 17174955, 26344197]; ATP6V1A (IntAct) [PMID 17174955]; ATP6V1B2 (IntAct) [PMID 17174955]; ATXN3 (BioGRID) [PMID 29111377, 30455355].
SLC25A5 interacts with AZU1 (IntAct) [PMID 17174955]; BACE1 (IntAct) [PMID 20354142]; BAG1 (BioGRID) [PMID 34428256]; BAG3 (BioGRID) [PMID 23824909]; BDP1 (IntAct/BioGRID) [PMID 30021884]; BIRC3 (BioGRID) [PMID 30948266]; BMI1 (IntAct/BioGRID) [PMID 34316702]; BRD4 (BioGRID) [PMID 31239290]; BRD7 (BioGRID) [PMID 30940648]; BSG (BioGRID) [PMID 33961781]; BTF3 (BioGRID) [PMID 33644029]; BTRC (BioGRID) [PMID 36199071]; CAND1 (IntAct/BioGRID) [PMID 21145461]; CAPN6 (IntAct) [PMID 17174955]; CAPZB (BioGRID) [PMID 35271311]; CBX1 (BioGRID) [PMID 36129980]; CBX3 (BioGRID) [PMID 36129980]; CBX4 (IntAct) [PMID 21282530]; CBX5 (BioGRID) [PMID 36129980]; CCND1 (IntAct/BioGRID) [PMID 26496610]; CCNF (BioGRID) [PMID 33729478, 36114006]; CCNJL (IntAct/BioGRID) [PMID 28514442]; CD177 (IntAct) [PMID 21193407]; CD247 (IntAct) [PMID 24502978]; CD80 (BioGRID) [PMID 33961781].
SLC25A5 interacts with CDC37 (BioGRID/HPRD) [PMID 16306228, 24189400]; CDK1 (IntAct/BioGRID) [PMID 29128334]; CDK7 (BioGRID) [PMID 36042349]; CDK9 (BioGRID) [PMID 26209609]; CFLAR (IntAct) [PMID 24502978]; CFTR (IntAct) [PMID 29924966, 36012204]; CHD3 (BioGRID) [PMID 28977666]; CHD4 (BioGRID) [PMID 28977666]; CIC (BioGRID) [PMID 29844126]; CKMT1A (IntAct/HPRD) [PMID 11602586, 17174955]; CKMT1B (IntAct/HPRD) [PMID 11602586, 17174955]; CLN3 (BioGRID) [PMID 23464991]; CLN5 (BioGRID) [PMID 23464991]; CLUAP1 (BioGRID) [PMID 29615496]; CMC1 (IntAct) [PMID 23260140]; COIL (BioGRID) [PMID 34079125]; COPS5 (IntAct/BioGRID) [PMID 21145461]; COPS6 (IntAct/BioGRID) [PMID 21145461]; COQ2 (IntAct/BioGRID) [PMID 29128334]; COX14 (IntAct) [PMID 23260140]; COX15 (IntAct/BioGRID) [PMID 29128334]; COX8A (BioGRID) [PMID 34079125]; CRY1 (IntAct/BioGRID) [PMID 23133559, 25756610]; CSK (IntAct/BioGRID) [PMID 31980649]; CTCF (BioGRID) [PMID 30459231].
SLC25A5 interacts with CTNNB1 (BioGRID) [PMID 27684187]; CTSG (IntAct) [PMID 17174955]; CUL1 (IntAct/BioGRID) [PMID 21145461]; CUL2 (IntAct/BioGRID) [PMID 21145461]; CUL3 (IntAct/BioGRID) [PMID 21145461, 35563538]; CUL4A (IntAct/BioGRID) [PMID 21145461]; CUL4B (IntAct/BioGRID) [PMID 21145461]; CUL5 (IntAct/BioGRID) [PMID 21145461]; CUL7 (BioGRID) [PMID 24711643, 31343991]; CYLD (BioGRID) [PMID 27591049]; CYP11A1 (IntAct) [PMID 17174955]; CYP19A1 (IntAct) [PMID 17174955]; DCPS (BioGRID) [PMID 29478914]; DCUN1D1 (IntAct/BioGRID) [PMID 21145461]; DDOST (IntAct) [PMID 17174955]; DDR1 (BioGRID) [PMID 36736316]; DDR2 (BioGRID) [PMID 36736316]; DDRGK1 (BioGRID) [PMID 32807901]; DDX24 (BioGRID) [PMID 35864588]; DDX39B (BioGRID) [PMID 27684187]; DHX9 (IntAct) [PMID 24502978]; DICER1 (IntAct) [PMID 21858095]; DKK3 (IntAct/BioGRID) [PMID 28514442, 33961781]; DLST (IntAct/BioGRID) [PMID 17174955, 29128334]; DNAH12 (BioGRID) [PMID 24337577].
SLC25A5 interacts with DNASE1L3 (IntAct) [PMID 24502978]; DNHD1 (IntAct) [PMID 24502978]; DNM1L (IntAct) [PMID 30914652]; DOT1L (BioGRID) [PMID 35850772]; DUX4 (IntAct/BioGRID) [PMID 26816005]; E2F3 (IntAct) [PMID 22157815]; EED (BioGRID) [PMID 24457600]; EEF1G (IntAct) [PMID 24502978]; EFTUD2 (BioGRID) [PMID 28515276]; EGFR (IntAct) [PMID 15657067]; EGLN3 (BioGRID) [PMID 26972000]; EIF4A3 (BioGRID) [PMID 23084401]; EIF5A (IntAct) [PMID 24502978]; ELAVL1 (BioGRID) [PMID 22939629]; ELK1 (IntAct/BioGRID) [PMID 31980649]; EMC1 (BioGRID) [PMID 27342126]; ENG (IntAct/BioGRID) [PMID 31540324]; ERBB2 (IntAct/BioGRID) [PMID 35384245]; ERBB3 (BioGRID) [PMID 24189400]; ERP29 (BioGRID) [PMID 30021884]; ESR1 (IntAct/BioGRID) [PMID 21182205, 33731348]; ESR2 (IntAct) [PMID 25604459]; ESRRB (BioGRID) [PMID 24189400]; EWSR1 (IntAct) [PMID 24502978]; EZH2 (BioGRID) [PMID 36517590].
SLC25A5 interacts with EZR (IntAct/BioGRID) [PMID 29568061]; FAF1 (BioGRID) [PMID 28443643]; FANCD2 (BioGRID) [PMID 31180492]; FASTKD3 (IntAct) [PMID 20869947]; FBP1 (BioGRID) [PMID 32041737]; FBXO6 (BioGRID) [PMID 22268729]; FBXO7 (BioGRID) [PMID 27503909]; FBXW7 (BioGRID) [PMID 33658012]; FLOT1 (IntAct) [PMID 24983503]; FLOT2 (IntAct) [PMID 24983503]; FN1 (BioGRID) [PMID 19738201]; FNDC3A (BioGRID) [PMID 32963011]; FOLR1 (BioGRID) [PMID 34185411]; FOXO1 (BioGRID) [PMID 36964488]; FURIN (BioGRID) [PMID 34709727]; FUS (BioGRID) [PMID 25192599]; GABARAP (IntAct) [PMID 20562859]; GABARAPL1 (IntAct) [PMID 20562859]; GABARAPL2 (IntAct) [PMID 20562859]; GABRA1 (BioGRID) [PMID 36030824]; GAN (BioGRID) [PMID 26460568]; GAPDH (IntAct) [PMID 17174955]; GATA4 (BioGRID) [PMID 35182466]; GBA1 (IntAct) [PMID 17174955]; GLB1 (IntAct) [PMID 17174955].
SLC25A5 interacts with GLMP (BioGRID) [PMID 33961781]; GRB2 (IntAct/BioGRID) [PMID 21706016, 31980649]; GRHPR (BioGRID) [PMID 22939629]; GSK3A (BioGRID) [PMID 36779422]; GSK3B (BioGRID) [PMID 36779422]; GUSB (IntAct) [PMID 17174955]; H2AZ2 (IntAct) [PMID 24502978]; H4C1 (IntAct/BioGRID) [PMID 24502978, 30804502]; H4C11 (IntAct/BioGRID) [PMID 24502978, 30804502]; H4C12 (IntAct/BioGRID) [PMID 24502978, 30804502]; H4C13 (IntAct/BioGRID) [PMID 24502978, 30804502]; H4C14 (IntAct/BioGRID) [PMID 24502978, 30804502]; H4C15 (IntAct/BioGRID) [PMID 24502978, 30804502]; H4C16 (IntAct/BioGRID) [PMID 24502978, 30804502]; H4C2 (IntAct/BioGRID) [PMID 24502978, 30804502]; H4C3 (IntAct/BioGRID) [PMID 24502978, 30804502]; H4C4 (IntAct/BioGRID) [PMID 24502978, 30804502]; H4C5 (IntAct/BioGRID) [PMID 24502978, 30804502]; H4C6 (IntAct/BioGRID) [PMID 24502978, 30804502]; H4C8 (IntAct/BioGRID) [PMID 24502978, 30804502]; H4C9 (IntAct/BioGRID) [PMID 24502978, 30804502]; HDAC1 (IntAct/BioGRID) [PMID 31980649]; HDAC6 (BioGRID) [PMID 35676659]; HDGF (IntAct/BioGRID) [PMID 21907836]; HECTD1 (BioGRID) [PMID 33711283].
SLC25A5 interacts with HEXIM1 (BioGRID) [PMID 29845934]; HIF1AN (BioGRID) [PMID 26972000]; HNF4A (BIND) [PMID 14988562]; HNRNPA3 (IntAct) [PMID 24502978]; HNRNPCL2 (IntAct) [PMID 24502978]; HNRNPH1 (IntAct) [PMID 24502978]; HNRNPU (IntAct/BioGRID) [PMID 24502978, 26344197]; HSF1 (BioGRID) [PMID 36339263]; HSP90AA1 (BioGRID/HPRD) [PMID 16306228, 22939629]; HSPA1A (HPRD) [PMID 16306228]; HSPA1B (HPRD) [PMID 16306228]; HSPA5 (IntAct/BioGRID) [PMID 17174955, 36042349]; HSPA8 (BioGRID) [PMID 27684187, 32687490]; HSPA9 (IntAct) [PMID 24983503]; HSPB1 (BioGRID) [PMID 30669930]; HSPD1 (IntAct/DIP) [PMID 17174955, 21525932, 24983503]; HUWE1 (BioGRID) [PMID 25147182]; IFI16 (BioGRID) [PMID 31665637]; IFT88 (IntAct) [PMID 27173435]; IGF1R (BioGRID) [PMID 27684187]; IGF2BP3 (BioGRID) [PMID 35031058]; IKBKG (IntAct) [PMID 14743216]; IKZF1 (BioGRID) [PMID 35583604]; IKZF3 (BioGRID) [PMID 35583604]; IL13RA2 (BioGRID) [PMID 33961781].
SLC25A5 interacts with IL4I1 (BioGRID) [PMID 888800000487]; INPPL1 (BioGRID) [PMID 19380743]; IQANK1 (IntAct) [PMID 24502978]; ISLR (BioGRID) [PMID 33961781]; ITFG1 (BioGRID) [PMID 25437307]; ITGA4 (BioGRID) [PMID 22623428]; JUN (IntAct) [PMID 25609649]; KAT6A (BioGRID) [PMID 36180891]; KDF1 (BioGRID) [PMID 32239614]; KPNA5 (IntAct) [PMID 25158218]; KRT1 (BioGRID) [PMID 22939629]; KRT17 (BioGRID) [PMID 29859926]; L1TD1 (IntAct) [PMID 25702638]; LARP7 (BioGRID) [PMID 29845934]; LGALS3 (BioGRID) [PMID 22939629]; LGALS9 (BioGRID) [PMID 31995728]; LGR4 (BioGRID) [PMID 24639526]; LLCFC1 (BioGRID) [PMID 33961781]; LMNA (BioGRID) [PMID 22939629]; LOXL2 (BioGRID) [PMID 31409639]; LRP1 (BioGRID) [PMID 33961781]; LRPPRC (IntAct) [PMID 24502978]; LRRC31 (BioGRID) [PMID 33005030]; LRRK2 (IntAct) [PMID 21370995, 24725412, 31046837]; MACROH2A1 (IntAct) [PMID 24502978].
SLC25A5 interacts with MAGOH (IntAct/BioGRID) [PMID 23084401]; MAOA (IntAct) [PMID 17174955]; MAP1B (BioGRID) [PMID 35777956]; MAP1LC3A (IntAct) [PMID 20562859]; MAP1LC3B (IntAct) [PMID 20562859]; MAP2K3 (IntAct/BioGRID) [PMID 27684187, 31980649]; MAP3K1 (IntAct) [PMID 14743216]; MAP3K14 (IntAct/BioGRID) [PMID 31980649]; MAP3K3 (IntAct) [PMID 14743216]; MAPK6 (IntAct/BioGRID) [PMID 26972000]; MAPK7 (IntAct/BioGRID) [PMID 31980649]; MAPT (IntAct) [PMID 35063084]; MBD5 (BioGRID) [PMID 36180891]; MBD6 (BioGRID) [PMID 36180891]; MCM2 (BioGRID) [PMID 25963833]; MCM5 (BioGRID) [PMID 25963833]; MEPCE (BioGRID) [PMID 29845934]; METTL14 (IntAct/BioGRID) [PMID 29507755]; MEX3C (IntAct) [PMID 22863774]; MICALL2 (BioGRID) [PMID 36307841]; MOSPD2 (IntAct) [PMID 29858488]; MPO (IntAct) [PMID 17174955]; MRPL40 (IntAct) [PMID 23260140]; MRPL46 (IntAct) [PMID 23260140]; MRPL48 (IntAct) [PMID 23260140].
SLC25A5 interacts with MRPL58 (IntAct/BioGRID) [PMID 20186120]; MRPS16 (BioGRID) [PMID 22939629]; MRPS34 (BioGRID) [PMID 22939629]; MT-CO1 (IntAct) [PMID 23260140]; MTA2 (IntAct/BioGRID) [PMID 31980649]; MYC (BioGRID) [PMID 29467282, 35013218, 36424410]; MYCN (BioGRID) [PMID 35013218]; MYLK2 (IntAct/BioGRID) [PMID 31980649]; NAP1L1 (IntAct) [PMID 24502978]; NCAPD3 (IntAct) [PMID 29028794]; NCBP3 (IntAct) [PMID 32960270]; NCK2 (IntAct) [PMID 23322602]; NCSTN (IntAct/BioGRID) [PMID 26496610]; NDN (IntAct/BioGRID) [PMID 32529326]; NDUFS4 (BioGRID) [PMID 26344197]; NEK4 (IntAct/BioGRID) [PMID 25798074]; NF2 (BioGRID) [PMID 26549023]; NFKB1 (IntAct) [PMID 25609649]; NFKBIA (IntAct/HPRD) [PMID 11287411, 14743216]; NFX1 (BioGRID) [PMID 31059266]; NLGN1 (IntAct) [PMID 24502978]; NMRAL1 (BioGRID) [PMID 31796584]; NOLC1 (IntAct) [PMID 24502978]; NOP56 (BioGRID) [PMID 12777385]; NOS2 (BioGRID) [PMID 23438482].
SLC25A5 interacts with NPM1 (IntAct/BioGRID) [PMID 23402259, 24502978]; NPTN (BioGRID) [PMID 22939629]; NR2C2 (BioGRID) [PMID 30463901]; NSUN5P2 (IntAct) [PMID 24502978]; NTRK1 (IntAct/BioGRID) [PMID 25921289, 35384245]; NTRK3 (IntAct/BioGRID) [PMID 35384245]; NUDCD2 (BioGRID) [PMID 32665550]; NUP205 (IntAct) [PMID 24502978]; OBSL1 (BioGRID) [PMID 24711643]; OSTM1 (BioGRID) [PMID 33961781]; OTUB1 (IntAct/BioGRID) [PMID 26752685]; PAGE4 (BioGRID) [PMID 32698014]; PAK1 (IntAct/BioGRID) [PMID 31980649]; PCBP1 (BioGRID) [PMID 27684187]; PCDH7 (BioGRID) [PMID 36762613]; PDHA1 (BioGRID) [PMID 34079125]; PGR (IntAct) [PMID 33846359]; PHB1 (IntAct/BioGRID) [PMID 19725029, 24983503, 27025967]; PIAS1 (BioGRID) [PMID 34537242]; PIH1D1 (BioGRID) [PMID 28515276]; PINK1 (BioGRID) [PMID 31300519]; PLEKHA2 (BioGRID) [PMID 19786618]; PLEKHA4 (BioGRID) [PMID 31091453]; PLEKHA5 (BioGRID) [PMID 35952650]; PMFBP1 (IntAct/BioGRID) [PMID 30021884].
SLC25A5 interacts with PMM2 (BioGRID) [PMID 26344197]; PPM1A (IntAct/BioGRID) [PMID 27880917]; PPM1E (IntAct/BioGRID) [PMID 27880917]; PPT1 (BioGRID) [PMID 26217791]; PRKAA1 (IntAct/HPRD) [PMID 16306228]; PRKAB1 (HPRD) [PMID 16306228]; PRKAB2 (IntAct/HPRD) [PMID 16306228, 24625528]; PRKAG1 (HPRD) [PMID 16306228]; PRKCE (IntAct/BioGRID) [PMID 31980649]; PRKCG (IntAct/BioGRID) [PMID 31980649]; PRKCI (IntAct/BioGRID) [PMID 31980649]; PRKCZ (IntAct/BioGRID) [PMID 29491746, 31980649]; PRKDC (IntAct) [PMID 24502978]; PRKN (BioGRID) [PMID 24244333, 32929329, 35256949, 35509820]; PRMT1 (BioGRID) [PMID 34728620]; PRPF8 (BioGRID) [PMID 28515276]; PRTN3 (IntAct) [PMID 17174955]; PSMB10 (BioGRID) [PMID 35271311]; PTEN (BioGRID) [PMID 26561776]; PWP2 (IntAct) [PMID 24502978]; PXN (BIND/IntAct/BioGRID) [PMID 15163412, 31980649]; RAB11A (IntAct/BioGRID) [PMID 26496610]; RAB1A (IntAct) [PMID 24502978]; RAF1 (BioGRID) [PMID 36244648]; RALB (IntAct/BioGRID) [PMID 31980649].
SLC25A5 interacts with RALY (IntAct) [PMID 24502978]; RALYL (IntAct) [PMID 24502978]; RARA (BioGRID) [PMID 23402259]; RASA1 (IntAct/BioGRID) [PMID 31980649]; RBM39 (BioGRID) [PMID 28302793]; RBM45 (IntAct/BioGRID) [PMID 26979993]; RBM47 (BioGRID) [PMID 29395067]; RBX1 (BioGRID) [PMID 30349055]; RC3H1 (BioGRID) [PMID 26170170, 30209976]; RC3H2 (BioGRID) [PMID 30209976]; RCHY1 (BioGRID) [PMID 34091597]; RDH13 (IntAct) [PMID 23260140]; RECQL4 (BioGRID) [PMID 29229926]; RELA (IntAct) [PMID 14743216]; REST (BioGRID) [PMID 27976729]; RHOA (IntAct/BioGRID) [PMID 22939629, 31980649]; RIC1 (IntAct) [PMID 24502978]; RIN3 (IntAct/BioGRID) [PMID 32552912]; RIPK1 (IntAct) [PMID 14743216]; RIPK3 (IntAct) [PMID 14743216]; RIPK4 (IntAct/BioGRID) [PMID 26972000]; RNF113A (BioGRID) [PMID 35819319]; RNF123 (BioGRID) [PMID 29676528]; RNF126 (BioGRID) [PMID 26508657]; RNF31 (BioGRID) [PMID 27545878].
SLC25A5 interacts with RNF4 (BioGRID) [PMID 29180619]; RNH1 (IntAct) [PMID 21276451]; RPL10A (BioGRID) [PMID 22939629]; RPL11 (BioGRID) [PMID 22939629]; RPL14 (BioGRID) [PMID 22939629]; RPL15 (BioGRID) [PMID 22939629]; RPL18 (BioGRID) [PMID 22939629]; RPL19 (BioGRID) [PMID 22939629]; RPL21 (BioGRID) [PMID 22939629]; RPL23 (BioGRID) [PMID 22939629]; RPL23A (BioGRID) [PMID 22939629]; RPL31 (BioGRID) [PMID 22939629]; RPL37A (BioGRID) [PMID 22939629]; RPL4 (BioGRID) [PMID 22939629]; RPL5 (BioGRID) [PMID 22939629]; RPL6 (BioGRID) [PMID 22939629]; RPL7 (BioGRID) [PMID 22939629]; RPL7A (BioGRID) [PMID 22939629]; RPL9 (BioGRID) [PMID 22939629]; RPL9P7 (BioGRID) [PMID 22939629]; RPL9P8 (BioGRID) [PMID 22939629]; RPN1 (BioGRID) [PMID 22939629]; RPS10P5 (BioGRID) [PMID 22939629]; RPS15A (BioGRID) [PMID 22939629]; RPS19 (BioGRID) [PMID 22939629].
SLC25A5 interacts with RPS2 (BioGRID) [PMID 22939629]; RPS21 (BioGRID) [PMID 22939629]; RPS23 (BioGRID) [PMID 22939629]; RPS24 (BioGRID) [PMID 22939629]; RPS27A (IntAct) [PMID 24502978]; RPS28 (BioGRID) [PMID 22939629]; RPS3 (BioGRID) [PMID 22939629]; RPS3A (BioGRID) [PMID 22939629]; RPS4X (BioGRID) [PMID 22939629]; RPS6 (BioGRID) [PMID 22939629]; RPS6KB2 (BioGRID) [PMID 25324306]; RPS8 (BioGRID) [PMID 22939629]; RPSA (BioGRID) [PMID 22939629]; RRP1B (IntAct) [PMID 20926688]; RTN4 (BioGRID) [PMID 35271311]; RUFY1 (BioGRID) [PMID 36282215]; SCARB2 (IntAct) [PMID 17174955]; SDHA (IntAct/BioGRID) [PMID 24983503, 29128334]; SDHB (IntAct) [PMID 24983503]; SDHC (IntAct) [PMID 24983503]; SDHD (IntAct) [PMID 24983503]; SEC61B (BioGRID) [PMID 31536960]; SF3B3 (IntAct) [PMID 24502978]; SINHCAF (BioGRID) [PMID 22865885]; SIRT2 (BioGRID) [PMID 35066290].
SLC25A5 interacts with SIRT4 (IntAct/BioGRID) [PMID 17715127]; SKI (BioGRID) [PMID 25670202]; SKOR1 (IntAct) [PMID 24502978]; SLC16A11 (IntAct) [PMID 28666119]; SLC25A20 (BioGRID) [PMID 26344197]; SLC25A24 (BioGRID) [PMID 26344197]; SLC25A4 (BioGRID) [PMID 26344197, 31536960]; SLC25A6 (IntAct/BioGRID) [PMID 17174955, 23260140, 33961781]; SLC35F6 (IntAct) [PMID 19154410]; SMAD2 (IntAct/BioGRID) [PMID 18729074]; SMIM20 (IntAct) [PMID 23260140]; SMURF1 (BioGRID) [PMID 23184937]; SMURF2 (BioGRID) [PMID 23973329]; SNAI1 (BioGRID) [PMID 29331416]; SNIP1 (BioGRID) [PMID 30404004]; SOAT1 (IntAct/BioGRID) [PMID 29128334]; SOCS1 (BioGRID) [PMID 29991678]; SOX2 (BioGRID) [PMID 21280222]; SPOP (BioGRID) [PMID 32905556]; SPRTN (BioGRID) [PMID 33567341]; STAU1 (BioGRID) [PMID 23125841, 30948266]; STIP1 (BioGRID) [PMID 33239621]; STS (IntAct) [PMID 17174955]; SURF1 (IntAct) [PMID 23260140]; TAF15 (BioGRID) [PMID 29884807].
SLC25A5 interacts with TARDBP (BioGRID) [PMID 20020773]; TBC1D17 (BioGRID) [PMID 33961781]; TBX5 (BioGRID) [PMID 35182466]; TFCP2 (BioGRID) [PMID 31501420]; TGFB1 (BioGRID) [PMID 27684187]; TGM2 (BioGRID) [PMID 30590033]; TIFAB (IntAct) [PMID 32101751]; TIMM21 (IntAct) [PMID 23260140]; TIMM44 (BioGRID) [PMID 31618756]; TMEM223 (IntAct) [PMID 23260140]; TMEM41B (BioGRID) [PMID 30352685]; TMEM70 (BioGRID) [PMID 32877691]; TMF1 (IntAct) [PMID 24502978]; TMPRSS11B (BioGRID) [PMID 34709727]; TNF (BioGRID) [PMID 27545878]; TNFRSF1A (IntAct) [PMID 14743216]; TNFRSF1B (IntAct) [PMID 14743216]; TNIP2 (BioGRID) [PMID 27609421]; TNK2 (IntAct/BioGRID) [PMID 28739485, 31980649]; TOMM20 (BioGRID) [PMID 26344197]; TONSL (IntAct/BioGRID) [PMID 21113133]; TP53 (BioGRID) [PMID 25144556, 32807901]; TPP1 (IntAct) [PMID 17174955]; TPT1 (IntAct) [PMID 27607350]; TRADD (IntAct) [PMID 14743216].
SLC25A5 interacts with TRAF1 (IntAct) [PMID 14743216]; TRAF2 (IntAct) [PMID 14743216]; TRAP1 (BioGRID) [PMID 34079125]; TRIM24 (BioGRID) [PMID 35803934]; TRIM25 (IntAct/BioGRID) [PMID 22810585, 29117863]; TRIM28 (BioGRID) [PMID 29955894]; TRIM31 (BioGRID) [PMID 34650049]; TRIM37 (BioGRID) [PMID 33194618]; TRIM6 (BioGRID) [PMID 31992359]; TRIM67 (BioGRID) [PMID 36215168]; TUBA1A (IntAct/BioGRID) [PMID 27291054, 29568061]; TUBA1C (IntAct/BioGRID) [PMID 26496610]; TUBB3 (IntAct) [PMID 27291054]; TUFM (IntAct) [PMID 24983503]; TYRO3 (IntAct/BioGRID) [PMID 35384245]; U2AF2 (BioGRID) [PMID 26641092]; UBE2M (BioGRID) [PMID 28581483]; UBL4A (BioGRID) [PMID 23246001]; UBQLN2 (BioGRID) [PMID 30442662]; UBR5 (BioGRID) [PMID 32867711]; UFL1 (BioGRID) [PMID 32807901]; USP15 (BioGRID) [PMID 28276505]; VAV1 (IntAct/BioGRID) [PMID 31980649]; VCAM1 (IntAct) [PMID 22623428]; VCL (BIND) [PMID 15163412].
SLC25A5 interacts with VCP (BioGRID) [PMID 35562734, 36300783]; VDAC1 (IntAct/BioGRID) [PMID 17174955, 29128334, 31536960]; VDAC2 (BioGRID) [PMID 26344197]; VDAC3 (BioGRID) [PMID 31536960]; VIRMA (BioGRID) [PMID 29507755]; WDR5 (BioGRID) [PMID 33022573]; WDR76 (BioGRID) [PMID 31353912]; WWP2 (BioGRID) [PMID 25071155, 31048545]; YAP1 (BioGRID) [PMID 25796446, 31501420]; ZC3H18 (BioGRID) [PMID 29298432]; ZEB1 (BioGRID) [PMID 34462429]; ZNF598 (BioGRID) [PMID 28685749]; ZNF746 (BioGRID) [PMID 25315684]; ZRANB1 (BioGRID) [PMID 35944360].
SLC25A5 is in a complex with ACTA2 (CORUM) [PMID 12777385]; ACTG2 (CORUM) [PMID 12777385]; ANP32A (CORUM) [PMID 29106904]; ANP32B (CORUM) [PMID 29106904]; BRIX1 (CORUM) [PMID 12777385]; CIAO1 (CORUM) [PMID 20797633]; CIAO2B (CORUM) [PMID 20797633]; DDX21 (CORUM) [PMID 12777385]; DHX9 (CORUM) [PMID 12777385]; EBNA1BP2 (CORUM) [PMID 12777385]; EEF1A1 (CORUM) [PMID 12777385]; EEF2 (CORUM) [PMID 12777385]; ERCC2 (CORUM) [PMID 20797633]; FBL (CORUM) [PMID 12777385]; GNL3 (CORUM) [PMID 12777385]; H1-10 (CORUM) [PMID 12777385]; H1-3 (CORUM) [PMID 12777385]; H2BC14 (CORUM) [PMID 12777385]; HAX1 (CORUM) [PMID 17008324]; HNRNPA1 (CORUM) [PMID 12777385]; HNRNPM (CORUM) [PMID 12777385]; HNRNPU (CORUM) [PMID 12777385]; IGF2BP1 (CORUM) [PMID 12777385]; ILF2 (CORUM) [PMID 12777385]; ILF3 (CORUM) [PMID 12777385].
SLC25A5 is in a complex with LUC7L2 (CORUM) [PMID 12777385]; LYAR (CORUM) [PMID 12777385]; MMS19 (CORUM) [PMID 20797633]; MYBBP1A (CORUM) [PMID 12777385]; NAP1L1 (CORUM) [PMID 12777385]; NCL (CORUM) [PMID 12777385]; NOLC1 (CORUM) [PMID 12777385]; NOP56 (CORUM) [PMID 12777385]; NOP58 (CORUM) [PMID 12777385]; NPM1 (CORUM) [PMID 12777385]; PHB1 (CORUM) [PMID 17008324]; PHB2 (CORUM) [PMID 17008324]; PSMA3 (CORUM) [PMID 29106904]; PTMA (CORUM) [PMID 29106904]; PWP1 (CORUM) [PMID 12777385]; RBM28 (CORUM) [PMID 12777385]; RPL10 (CORUM) [PMID 12777385]; RPL10A (CORUM) [PMID 12777385]; RPL11 (CORUM) [PMID 12777385]; RPL12 (CORUM) [PMID 12777385]; RPL13 (CORUM) [PMID 12777385]; RPL13A (CORUM) [PMID 12777385]; RPL14 (CORUM) [PMID 12777385]; RPL15 (CORUM) [PMID 12777385]; RPL17 (CORUM) [PMID 12777385].
SLC25A5 is in a complex with RPL18 (CORUM) [PMID 12777385]; RPL18A (CORUM) [PMID 12777385]; RPL19 (CORUM) [PMID 12777385]; RPL21 (CORUM) [PMID 12777385]; RPL22 (CORUM) [PMID 12777385]; RPL23 (CORUM) [PMID 12777385]; RPL23A (CORUM) [PMID 12777385]; RPL24 (CORUM) [PMID 12777385]; RPL26 (CORUM) [PMID 12777385]; RPL27 (CORUM) [PMID 12777385]; RPL27A (CORUM) [PMID 12777385]; RPL28 (CORUM) [PMID 12777385]; RPL29 (CORUM) [PMID 12777385]; RPL3 (CORUM) [PMID 12777385]; RPL30 (CORUM) [PMID 12777385]; RPL31 (CORUM) [PMID 12777385]; RPL32 (CORUM) [PMID 12777385]; RPL35 (CORUM) [PMID 12777385]; RPL35A (CORUM) [PMID 12777385]; RPL36 (CORUM) [PMID 12777385]; RPL36A (CORUM) [PMID 12777385]; RPL37A (CORUM) [PMID 12777385]; RPL39 (CORUM) [PMID 12777385]; RPL4 (CORUM) [PMID 12777385]; RPL5 (CORUM) [PMID 12777385].
SLC25A5 is in a complex with RPL6 (CORUM) [PMID 12777385]; RPL7 (CORUM) [PMID 12777385]; RPL7A (CORUM) [PMID 12777385]; RPL8 (CORUM) [PMID 12777385]; RPL9 (CORUM) [PMID 12777385]; RPL9P7 (CORUM) [PMID 12777385]; RPL9P8 (CORUM) [PMID 12777385]; RPLP0 (CORUM) [PMID 12777385]; RPLP1 (CORUM) [PMID 12777385]; RPLP2 (CORUM) [PMID 12777385]; RPS11 (CORUM) [PMID 12777385]; RPS12 (CORUM) [PMID 12777385]; RPS13 (CORUM) [PMID 12777385]; RPS14 (CORUM) [PMID 12777385]; RPS15 (CORUM) [PMID 12777385]; RPS15A (CORUM) [PMID 12777385]; RPS16 (CORUM) [PMID 12777385]; RPS17 (CORUM) [PMID 12777385]; RPS18 (CORUM) [PMID 12777385]; RPS2 (CORUM) [PMID 12777385]; RPS23 (CORUM) [PMID 12777385]; RPS24 (CORUM) [PMID 12777385]; RPS29 (CORUM) [PMID 12777385]; RPS3A (CORUM) [PMID 12777385]; RPS6 (CORUM) [PMID 12777385].
SLC25A5 is in a complex with RPS7 (CORUM) [PMID 12777385]; RPS8 (CORUM) [PMID 12777385]; RPS9 (CORUM) [PMID 12777385]; RSL1D1 (CORUM) [PMID 12777385]; SCYL2 (CORUM) [PMID 12777385]; SNU13 (CORUM) [PMID 12777385]; SRP14 (CORUM) [PMID 12777385]; SRPK1 (CORUM) [PMID 12777385]; TCOF1 (CORUM) [PMID 12777385]; TOP1 (CORUM) [PMID 12777385]; TUBA1A (CORUM) [PMID 12777385]; TUBB1 (CORUM) [PMID 12777385]; TUFM (CORUM) [PMID 12777385]; U2AF1 (CORUM) [PMID 12777385]; U2AF2 (CORUM) [PMID 12777385]; VDAC2 (CORUM) [PMID 17008324]; YBX1 (CORUM) [PMID 12777385].